Disease: hypotrichosis 3
Species: Homo sapiens
Database: Rat Genome Database disease ontology annotations
Description: A hypotrichosis that has material basis in a autosomal dominant mutation of the KRT74 gene on chromosome 12q13.13.
Identifier: DOID:0110700
Synonyms: HTSS2; HYPOTRICHOSIS SIMPLEX OF THE SCALP 2; HYPT3
Parent terms: is a autosomal dominant disease; is a hypotrichosis
Evidence codes: IAGP association of genotype and phenotype

Genes annotated directly (1):
- KRT74 (keratin 74): IAGP from ClinVar; IAGP from OMIM
